Organism: Homo sapiens
Source: Harmonizome dataset GeneRIF Biological Term Annotations
Set type: biological term
Association: gene-biological term associations from literature-supported statements describing functions of genes
Measurement: association by literature curation

Genes (10):
ARFGEF2, CNTN3, CX3CL1, HRAS, NOS3, PIKFYVE, RALA, TOR1B, VAC14, VEGFA

Set: endomembrane
